(Pro-) Subiculum, Hippocampus
Homo sapiens, ScType database

Tissue: Hippocampus

Expressed markers (10):
FN1, STAC, ADAMTS2, TLE4, KLHL1, RAB38, NTS, NPSR1, RXFP1, LIPM
